mRNA processing
Sus scrofa, Gene Ontology annotations

Any process involved in the conversion of a primary mRNA transcript into one or more mature mRNA(s) prior to translation into polypeptide.

Identifier: GO:0006397
Parent terms: is a RNA processing; is a mRNA metabolic process
Child terms with annotated genes: mRNA splicing, via spliceosome (219); 7-methylguanosine mRNA capping (6); mRNA 3'-end processing (40); mRNA splicing, via endonucleolytic cleavage and ligation (3); mitochondrial mRNA processing (3)
Aspect: biological process
Evidence codes: IBA biological aspect of ancestor; IEA electronic annotation

Genes annotated directly (4):
- A0A8W4FJX4: involved in, IBA; IEA
- DDX42 (DEAD-box helicase 42): involved in, IBA
- SRRM4 (serine/arginine repetitive matrix 4): involved in, IBA; IEA
- ZC3H13 (zinc finger CCCH-type containing 13): involved in, IBA

Genes annotated directly: involved in, IEA (64):
LSM1, ALKBH5, PCIF1, XRN2, CASC3, BCAS2, RBBP6, A0A4X1STL2, SMNDC1, SSU72, DBR1, SF3A2, SF3A3, SFSWAP, PTBP2, CBLL1, YTHDC1, CMTR1, NXF1, U2SURP, RBM23, TRMT10C, USP39, METTL3, F1RF65,
TRMT61B, METTL16, SF3A1, VIRMA, ERN1, HNRNPL, TRMT6, NUDT21, PTBP3, SYF2, THOC2, SMN1, PTBP1, ADARB1, RBM39, MYG1, TRMT61A, U2AF2, SUGP1, RBM25, PRPF3, THOC7, F1RYG7, GPATCH1, PRPF38B,
AKAP8L, RNASEL, SUGP2, QKI, LSM2, NSUN2, F1RF63, CHERP, A0A8W4FAN2, ERN2, HNRNPLL, SON, SRRM1, METTL14

Further genes annotated to more specific terms (240):
A0A286ZN63, A0A286ZN96, A0A287AJR4, A0A287AVU1, A0A287AZB7, A0A287B004, A0A287B019, A0A287B0N5, A0A287B578, A0A287BAW7, A0A287BM93, A0A287BMQ8, A0A4X1VF91, A0A5G2QKX6, A0A5G2QMF2, A0A8W4F6S3, A0A8W4FBW1, A0A8W4FCQ0, A0A8W4FHW6, A0A8W4FJN0, A0A8W4FKH1, A0A8W4FLF1, A0A8W4FMA1, A0A8W4FN52, A0A8W4FPE7,
AAR2, ANGEL1, ANGEL2, AQR, BCLAF3, BUD13, C9orf78, CACTIN, CDC40, CDC5L, CDC73, CDK13, CELF4, CELF5, CELF6, CENATAC, CEP97, CLASRP, CLNS1A, CLP1, CMTR2, COIL, CPSF2, CPSF3, CPSF4,
CPSF6, CPSF7, CRNKL1, CSTF1, CSTF2, CSTF2T, CSTF3, CWC15, CWC22, CWC25, CWF19L1, CWF19L2, DAZAP1, DCPS, DDX17, DDX20, DDX23, DDX39A, DDX39B, DDX41, DDX46, DDX5, DHX16, DHX38, DHX40,
DHX8, DHX9, DNAJC17, EFTUD2, EIF4A3, ESS2, F1SA35, FASTKD4, FRA10AC1, GCFC2, GEMIN2, GEMIN4, GEMIN5, GEMIN6, GEMIN7, GEMIN8, GPKOW, HNRNPA1, HNRNPA3, HNRNPUL1, HNRNPUL2, HTATSF1, IK, ILF3, ISY1,
K7GSY4, KHDC4, LEO1, LOC100515533, LOC100620274, LOC100624586, LOC100738508, LOC100739490, LOC102165761, LSM10, LSM11, LSM3, LSM4, LSM5, LSM6, LSM7, LSM8, LUC7L, LUC7L2, LUC7L3, MBLAC1, MFAP1, MTPAP, NCBP1, NCBP2,
NCBP2L, NCL, NHP2, NOVA2, PAXBP1, PCF11, PHF5A, PPIE, PPIL1, PRMT7, PRP4K, PRPF18, PRPF19, PRPF31, PRPF39, PRPF4, PRPF40A, PRPF40B, PRPF6, PRPF8, PSIP1, PUF60, PYGM, RAMAC, RBM14,
RBM17, RBM20, RBM3, RBM41, RBM44, RBM48, RBM5, RBM6, RBM8A, RBMX, RBMX2, RNGTT, RNMT, RNPC3, RNPS1, RPRD1A, RPRD1B, RPRD2, RSRC1, RSRP1, RTCB, SART1, SART3, SCAF11, SCNM1,
SDE2, SETX, SF3B1, SF3B2, SF3B3, SF3B4, SF3B5, SF3B6, SFPQ, SLBP, SLIRP, SLU7, SMU1, SNIP1, SNRNP200, SNRNP25, SNRNP35, SNRNP70, SNRPA, SNRPA1, SNRPC, SNRPD1, SNRPD2, SNRPD3, SNRPE,
SNRPF, SNRPG, SNRPN, SNU13, SNW1, SRPK1, SRPK2, SRPK3, SRRM2, SRSF1, SRSF10, SRSF12, STRAP, Sus scrofa (pig) U1 spliceosomal RNA (multiple genes), Sus scrofa (pig) U2 spliceosomal RNA (multiple genes), Sus scrofa (pig) U4 spliceosomal RNA (ENSSSCG00000044578.1, ENSSSCG00030019557.1, ENSSSCG00045021534.1, ENSSSCG00055015279.1), SYMPK, TENT2, TFIP11, TRA2A, TSLIG1, TUT1, TXNL4A, U2AF1, U2AF1L4,
UBL5, USP4, WBP4, WDR33, WDR83, XAB2, YJU2, YJU2B, ZC3H14, ZCCHC8, ZCRB1, ZMAT2, ZNF473, ZNF830, ZRSR2
